# Book syndrome

Organism: Homo sapiens
Source: Enrichr library Rare Diseases AutoRIF Gene Lists
Set type: genes associated with a disease
Resource: https://amp.pharm.mssm.edu/geneshot/

Genes (154):
ACE ACR ADA ADM AFP AGA AIP AIRE ALMS1 AMPD2 ANG APC APOE ASL ASMT ATM BAD BAP1 BCR BRCA1 BRCA2 C1R C1S C2 CAD
CAPS CARS1 CASR CAST CBS CD19 CD33 CD38 CD4 CD40 CHAT CHEK2 CIC CIT CNP CRP CYP3A4 DBP DCC DICER1 DPT DROSHA EMD ERG F2
F3 F9 FAS FBN1 FGF21 FRY GALE GAN GATA3 GCM2 GHR GHRH GLI1 GLI2 GNA11 GNAQ GNAS HAL HFE HLA-DQA1 HLA-DQB1 HLA-DRB1 HMGCR ICAM1 IDE
IGF1R INS ITCH JAK2 KCNQ1 KY LYN MAF MAG MAK MAL MALL MARCO MBP MCC MEN1 MKI67 MLH1 MPG MSC MSH2 MTOR MYCN NBAS NES
NFAT5 NMB NMS NR3C1 NTS OSCAR OTC PAH PALM PDF PIP PNPLA3 POLE POLI POLL POMC PRKN PTCH1 PTEN PTGS2 PTH RAN RECK REN RHD
RHO SARAF SARS1 SCD SCT SDHA SDHAF2 SDHB SDHC SDHD SF3B1 SHH SLAMF7 SMO SMS SOX3 SRI STAT3 STAT5B TBX1 TG TLE5 TMC1 TNF TP53
TPO UBC VIP WT1
